Organism: Homo sapiens
Source: Harmonizome dataset GO Biological Process Annotations
Set type: biological process
Association: gene-biological process associations from curated gene annotations
Measurement: association by literature curation

Genes (229):
PRICKLE1, TRIB3, UBXN2A, MAGEC2, UBXN1, DNAJA1, PSME2, ARRDC3, BCL10, ADRB2, PSMD12, PSMA3, CTNNB1, BAG5, PSMB11, PSMD1, VPS28, FANCI, ANGPT1, CAV1, UBE2C, TBC1D7, PSMC3, CLU, NXN,
PSMA1, SVBP, PARP10, PIAS3, ATG7, PSMC6, PLK1, UBE2L3, PSMB6, N4BP1, EGF, PSMB8, PSEN1, ARNT, FZR1, CDC14B, FBXO2, PIAS4, PSMB7, PSMD14, RWDD3, UBB, PRKN, ANAPC10, ATG5,
BIRC3, ARRB2, PER2, TOLLIP, PRKCG, CUL1, XIAP, TICAM1, CRY1, HSPA5, PIN1, SEPTIN4, GCLC, ARRB1, AIMP2, TGFBR1, DAXX, UBQLN1, ANAPC1, PSMA5, RNF40, RNF180, CAPN3, MTA1, PSMC4,
BRCA1, WNT1, PSMB5, UBE2E1, PINK1, PAXIP1, CCNB1, ANAPC7, ANAPC11, ZER1, UFL1, UBE2S, FBXO5, TRIM21, PSMB2, PSMB9, FGFR3, PSMD10, PSMB10, UBR5, HFE, PSMA7, PIAS1, PML, PSMB4,
NDFIP2, HERPUD1, TRIP12, PSMA4, GTPBP4, PARK7, PSMB3, AXIN1, SMAD7, CDK5, PRMT3, RASSF5, PSMC2, SENP2, SIAH2, PDCL3, BIRC2, MAD2L1, TRAF6, BTRC, PSMD4, PSME4, WDR48, NLRC3, MALT1,
PSMD2, PSMD5, CDK1, PTEN, STRA13, PSME3, TRAF7, PSMF1, LIMK1, ARRDC4, PSMD7, UBE2D1, SKP1, AHRR, CDK2, PSMD13, RNF20, COMMD1, SPOPL, PSMD8, MAPK15, CCDC22, WFS1, OGT, PELI3,
CDC27, SUMO3, SUFU, RASD2, UBE2N, CAV3, PTK2B, PTK2, FEM1A, VCP, RIPK2, USP4, CDK5RAP3, CDC26, ANAPC4, UBA52, RPS27A, ANAPC5, NDFIP1, CDC20, TSPYL5, TRIM39, PELI1, RCHY1, TOPORS,
PSMD3, OTUB1, GLMN, HSPBP1, CDC16, PSMB1, SART3, USP44, CTR9, EGR1, PSME1, UBE3A, TNFAIP3, PSMA8, NHLRC1, MAD2L2, UBC, ABL1, ISG15, SOX4, CDC23, PSMC1, LRRK2, ITCH, CDK9,
PSMD6, PSMC5, MUL1, SMURF1, HMG20B, STUB1, MAPK9, ANAPC2, SASH1, FKBP1A, SPRTN, FEM1B, CHP1, NSMCE3, BUB3, DISC1, PSMA6, TRIM67, PSMA2, FBXW7, SPHK1, RNF139, RNF111, PSMD11, BUB1B,
FBXO22, HDAC4, AVPR2, PSMD9

Set: regulation of protein modification by small protein conjugation or removal
Any process that modulates the frequency, rate or extent of protein modification by small protein conjugation or removal. (Gene Ontology, GO_1903320)
Link: http://amigo.geneontology.org/amigo/term/GO:1903320
